# negative regulation of telomere maintenance via recombination (GO:0032208)

Organism: Homo sapiens
Source: miEAA, GO Annotations indirect mature

microRNAs (84):
hsa-miR-106a-3p, hsa-miR-122-5p, hsa-miR-1225-3p, hsa-miR-1228-5p, hsa-miR-1233-3p, hsa-miR-124-3p, hsa-miR-1247-3p, hsa-miR-1248, hsa-miR-125a-3p, hsa-miR-129-5p, hsa-miR-130a-3p, hsa-miR-130b-3p, hsa-miR-139-3p, hsa-miR-15b-5p, hsa-miR-1827, hsa-miR-183-5p, hsa-miR-203b-3p, hsa-miR-218-5p, hsa-miR-23a-3p, hsa-miR-26b-5p, hsa-miR-301a-3p, hsa-miR-301b-3p, hsa-miR-3120-5p, hsa-miR-3135b, hsa-miR-3652,
hsa-miR-3664-5p, hsa-miR-3666, hsa-miR-378a-5p, hsa-miR-3929, hsa-miR-3934-5p, hsa-miR-3940-3p, hsa-miR-4252, hsa-miR-4295, hsa-miR-4430, hsa-miR-4433a-3p, hsa-miR-4478, hsa-miR-4522, hsa-miR-454-3p, hsa-miR-4635, hsa-miR-4649-3p, hsa-miR-4680-5p, hsa-miR-4683, hsa-miR-4722-5p, hsa-miR-4768-3p, hsa-miR-4793-3p, hsa-miR-485-5p, hsa-miR-504-3p, hsa-miR-508-5p, hsa-miR-5088-3p, hsa-miR-5197-5p,
hsa-miR-541-3p, hsa-miR-542-3p, hsa-miR-5692a, hsa-miR-572, hsa-miR-593-5p, hsa-miR-6134, hsa-miR-6510-3p, hsa-miR-6512-3p, hsa-miR-654-5p, hsa-miR-661, hsa-miR-665, hsa-miR-6720-5p, hsa-miR-6742-3p, hsa-miR-6746-5p, hsa-miR-6776-5p, hsa-miR-6790-3p, hsa-miR-6808-5p, hsa-miR-6821-3p, hsa-miR-6849-3p, hsa-miR-6884-5p, hsa-miR-6888-3p, hsa-miR-6888-5p, hsa-miR-6893-5p, hsa-miR-7158-3p, hsa-miR-7160-5p,
hsa-miR-7162-3p, hsa-miR-764, hsa-miR-766-3p, hsa-miR-767-5p, hsa-miR-7703, hsa-miR-7854-3p, hsa-miR-92a-3p, hsa-miR-940, hsa-miR-96-5p
